# WAY-299783

Organism: Homo sapiens
Source: Probes & Drugs

Targets (7):
- ALDH1A1 (aldehyde dehydrogenase 1 family member A1): biochemical pActivity 5.95
- FBXO3 (F-box protein 3): biochemical pActivity 4.45
- FFP: biochemical pActivity 4.45
- KMT2A (lysine methyltransferase 2A): biochemical pActivity 5.9
- MAPT (microtubule associated protein tau): biochemical pActivity 4.4
- SMN1 (survival of motor neuron 1, telomeric): biochemical pActivity 4.85
- TGR: biochemical pActivity 4.35
